Organism: Homo sapiens
Source: Harmonizome dataset HMDB Metabolites of Enzymes
Set type: metabolite
Association: protein-metabolite associations by manual literature curation
Measurement: association by literature curation

Genes (34):
APOA1, APOA4, APOA5, APOB, APOC3, APOE, CD36, CEL, CES1, CETP, CPT1A, CPT1B, CPT2, DGAT1, DGAT2, LIPA, LIPC, LIPE, LIPF, LIPG, LPL, MGLL, MOGAT1, MOGAT2, MOGAT3,
MTTP, P4HB, PLB1, PNLIP, PNLIPRP1, PNLIPRP2, PNPLA3, PNPLA4, SLC27A1

Gene list: TG(22:0/20:2n6/22:6(4Z,7Z,10Z,13Z,16Z,19Z))
Link: http://www.hmdb.ca/metabolites/HMDB46704
